Organism: Drosophila melanogaster
Source: FlyEnrichr library GO Biological Process GeneRIF
Set type: genes linked to the term through PubMed papers that mention both

Genes (14):
aub, for, G9a, Icmt, Jarid2, Kdm4A, Mt2, N, piwi, pps, Rab7, Rab8, trr, wisp

Gene set: protein methylation (GO:0006479)
